Phenotype: resistance to chemicals: increased (1,1'-azobis(N,N-dimethylformamide))
Species: Saccharomyces cerevisiae S288C
Database: Saccharomyces Genome Database phenotype annotations
Parent terms: is a resistance to chemicals: increased

Genes whose perturbation gives this phenotype (8):
- STB5 (Stb5p): overexpression, classical genetics PMID:19712762
- YMR315W (uncharacterized protein): overexpression, classical genetics PMID:19712762
- PMA1 (H(+)-exporting P2-type ATPase PMA1): overexpression, classical genetics PMID:27730338
- GSH1 (glutamate--cysteine ligase): null, classical genetics, 1,1'-azobis(N,N-dimethylformamide) is commonly known as diamide PMID:12410842
- SIR2 (NAD-dependent histone deacetylase SIR2): reduction of function, classical genetics PMID:27085841
- GSH2 (glutathione synthase): null, classical genetics, 1,1'-azobis(N,N-dimethylformamide) is commonly known as diamide PMID:12410842
- TRX2 (thioredoxin TRX2): null, classical genetics, 1,1'-azobis(N,N-dimethylformamide) is commonly known as diamide PMID:12410842
- PTH2 (aminoacyl-tRNA hydrolase): overexpression, systematic mutation set, abrogates toxicity PMID:27693355
